Organism: Homo sapiens
Source: Human Protein Atlas

Genes (37):
- CENPE (centromere protein E)
- CEP135 (centrosomal protein 135)
- TCF4 (transcription factor 4)
- TUBGCP4 (tubulin gamma complex component 4)
- MFSD2A (MFSD2 lysolipid transporter A, lysophospholipid)
- TRAPPC14 (trafficking protein particle complex subunit 14)
- STIL (STIL centriolar assembly protein)
- PCDH12 (protocadherin 12)
- COPB2 (coat protein complex I subunit beta 2)
- CDK6 (cyclin dependent kinase 6)
- PRUNE1 (prune exopolyphosphatase 1)
- LMNB2 (lamin B2)
- KIF14 (kinesin family member 14)
- NCAPH (non-SMC condensin I complex subunit H)
- SASS6 (SAS-6 centriolar assembly protein)
- CDK5RAP2 (CDK5 regulatory subunit associated protein 2)
- LMNB1 (lamin B1)
- CTU2 (cytosolic thiouridylase subunit 2)
- ZNF335 (zinc finger protein 335)
- CIT (citron rho-interacting serine/threonine kinase)
- WDR62 (WD repeat domain 62)
- NUP37 (nucleoporin 37)
- PHC1 (polyhomeotic homolog 1)
- NCAPD3 (non-SMC condensin II complex subunit D3)
- CPAP (centrosome assembly and centriole elongation protein)
- ASPM (assembly factor for spindle microtubules)
- RRP7A (ribosomal RNA processing 7 homolog A)
- CEP152 (centrosomal protein 152)
- QARS1 (glutaminyl-tRNA synthetase 1)
- BUB1 (BUB1 mitotic checkpoint serine/threonine kinase)
- PDCD6IP (programmed cell death 6 interacting protein)
- PNKP (polynucleotide kinase 3'-phosphatase)
- MCPH1 (microcephalin 1)
- WDFY3 (WD repeat and FYVE domain containing 3)
- KNL1 (kinetochore scaffold 1)
- NCAPD2 (non-SMC condensin I complex subunit D2)
- ANKLE2 (ankyrin repeat and LEM domain containing 2)

Gene class: Primary microcephaly
